# angiosarcoma

Organism: Homo sapiens
Source: Alliance of Genome Resources disease annotations
Evidence codes: IAGP association of genotype and phenotype; IDA direct assay; IEA electronic annotation; IEP expression pattern; IMP mutant phenotype

A vascular cancer that derives from the cells that line the walls of blood vessels or lymphatic vessels.

Associated genes (5):
- KCNN4 (potassium calcium-activated channel subfamily N member 4): implicated, IMP PMID:27531900 | marker, IEP PMID:27531900
- MYC (MYC proto-oncogene, bHLH transcription factor): implicated, IAGP PMID:26440310
- PTPRB (protein tyrosine phosphatase receptor type B): implicated, IAGP PMID:26440310; IAGP PMID:24633157
- STAT3 (signal transducer and activator of transcription 3): implicated, IDA PMID:18700251
- TP53 (tumor protein p53): implicated via orthology, IEA based on tp53 (Dre)

Further genes annotated to more specific terms (2):
KDR PIK3CA

Identifier: DOID:0001816
Synonyms: angiosarcomas; hemangiosarcoma; hemangiosarcomas
Parent terms: is a sarcoma; is a vascular cancer
Child terms with annotated genes: breast angiosarcoma (3)
